GO term: glutamate metabolic process
Species: Escherichia coli K-12
Database: Gene Ontology annotations
Description: The chemical reactions and pathways involving glutamate, the anion of 2-aminopentanedioic acid.
Identifier: GO:0006536
Synonyms: glutamate metabolism; glutamic acid metabolic process; glutamic acid metabolism
Parent terms: is a amino acid metabolic process; is a dicarboxylic acid metabolic process
Child terms with annotated genes: L-glutamate catabolic process (3); ammonia assimilation cycle (3); L-glutamate biosynthetic process (4)
Aspect: biological process
Evidence codes: IDA direct assay; IEA electronic annotation

Genes annotated directly (3):
- gadA (glutamate decarboxylase A): involved in, IEA
- gadB (glutamate decarboxylase B): involved in, IEA
- gdhA (glutamate dehydrogenase): involved in, IDA PMID:23879525

Complexes and other annotated entities (1):
- Glutamate dehydrogenase complex: involved in, IDA PMID:23879525

Further genes annotated to more specific terms (5):
aspA, putA, gltB, glnA, gltD
